Relations of Homo sapiens OXCT1 in MSigDB transcription factor motif sets, through Pathway Commons

OXCT1 has its expression controlled by GATA1; LEF1; SREBF1.